# Opcs, Brain

Organism: Homo sapiens
Source: singleCellBase
Tissue: Brain

Markers, PMID 31042697 (3):
- CSPG4 (chondroitin sulfate proteoglycan 4)
- PDGFRA (platelet derived growth factor receptor alpha)
- VCAN (versican)

Markers, PMID 31042697 (3):
- CSPG4 (chondroitin sulfate proteoglycan 4)
- PDGFRA (platelet derived growth factor receptor alpha)
- VCAN (versican)

Markers, PMID 31399126 (2):
TNR, PDGFRA

Subtypes: OPC
Papers: Single-cell transcriptomic analysis of Alzheimer's disease | A single-nuclei RNA sequencing study of Mendelian and sporadic AD in the Human brain
